# FIP1L1 (factor interacting with PAPOLA and CPSF1) (part 5 of 5)

Organism: Homo sapiens
Source: GTRD 20.06
Method: at least one ChIP-seq meta-cluster of the factor in the promoter, -1000 to +100 bp from the transcription start site

Bound genes, continued:
SERPINE2, SERPINF1, SERPINH1, SERPINI1, SERTAD1, SERTAD2, SERTAD3, SERTAD3-AS1, SESN1, SESN2, SET, SETBP1, SETD1A, SETD1B, SETD2, SETD3, SETD4, SETD5, SETD6, SETD9, SETDB2, SETMAR, SETX, SEZ6, SEZ6L2,
SF1, SF3A1, SF3A2, SF3A3, SF3B2, SF3B3, SF3B4, SF3B6, SFI1, SFMBT1, SFMBT2, SFR1, SFSWAP, SFT2D1, SFT2D2, SFT2D3, SFTA2, SFXN1, SFXN2, SFXN3, SFXN4, SFXN5, SGCE, SGF29, SGK1,
SGK3, SGMS1, SGO1, SGO2, SGPL1, SGPP1, SGSH, SGSM1, SGSM2, SGSM3, SGTA, SGTB, SH2B1, SH2B2, SH2B3, SH2D2A, SH2D3C, SH2D5, SH2D6, SH2D7, SH3BGR, SH3BGRL2, SH3BGRL3, SH3BP1, SH3BP2,
SH3BP5, SH3BP5L, SH3D19, SH3GL1, SH3GLB1, SH3GLB2, SH3RF1, SH3RF2, SH3TC1, SH3YL1, SHANK1, SHANK2, SHARPIN, SHB, SHBG, SHC1, SHC3, SHC4, SHF, SHFL, SHH, SHISA4, SHISA5, SHISA8, SHKBP1,
SHLD1, SHLD2, SHLD3, SHMT1, SHMT2, SHOC2, SHOX2, SHPK, SHPRH, SHQ1, SHROOM1, SHTN1, SIAH1, SIAH2, SIDT2, SIGIRR, SIGMAR1, SIK2, SIK3, SIKE1, SIL1, SIN3A, SINHCAF, SIPA1, SIPA1L1,
SIPA1L3, SIRAL1, SIRAL2, SIRPA, SIRT2, SIRT3, SIRT5, SIRT6, SIRT7, SIVA1, SIX4, SIX5, SKAP2, SKIC2, SKIC3, SKIC8, SKIDA1, SKIL, SKP1, SKP2, SLAIN2, SLBP, SLC10A7, SLC11A1, SLC11A2,
SLC12A2, SLC12A2-DT, SLC12A4, SLC12A5, SLC12A5-AS1, SLC12A6, SLC13A3, SLC13A5, SLC15A4, SLC16A1, SLC16A10, SLC16A3, SLC16A4, SLC16A5, SLC16A6, SLC16A7, SLC16A9, SLC17A5, SLC17A7, SLC17A9, SLC18B1, SLC19A1, SLC19A2, SLC1A4, SLC1A5,
SLC20A1, SLC20A2, SLC22A11, SLC22A2, SLC22A20P, SLC22A23, SLC22A31, SLC22A4, SLC22A5, SLC23A2, SLC24A1, SLC25A1, SLC25A10, SLC25A11, SLC25A12, SLC25A14, SLC25A15, SLC25A16, SLC25A19, SLC25A20, SLC25A21, SLC25A22, SLC25A23, SLC25A24, SLC25A25,
SLC25A28, SLC25A30, SLC25A32, SLC25A33, SLC25A34, SLC25A35, SLC25A36, SLC25A37, SLC25A39, SLC25A4, SLC25A40, SLC25A42, SLC25A43, SLC25A45, SLC25A48, SLC25A5, SLC25A5-AS1, SLC25A51, SLC25A51P4, SLC25A6, SLC26A1, SLC26A11, SLC26A2, SLC26A6, SLC27A1,
SLC27A2, SLC27A3, SLC27A5, SLC28A2-AS1, SLC29A1, SLC29A2, SLC29A3, SLC2A1, SLC2A1-DT, SLC2A11, SLC2A4, SLC2A4RG, SLC2A6, SLC2A8, SLC2A9, SLC30A1, SLC30A10, SLC30A4, SLC30A5, SLC30A6, SLC30A6-DT, SLC30A7, SLC31A1, SLC31A2, SLC33A1,
SLC33A2, SLC34A1, SLC35A2, SLC35A3, SLC35A4, SLC35B1, SLC35B2, SLC35B3, SLC35B4, SLC35C1, SLC35D1, SLC35D2, SLC35D4, SLC35E1, SLC35E2B, SLC35F1, SLC35F2, SLC35F3, SLC35F5, SLC35F6, SLC35G1, SLC35H1, SLC36A1, SLC36A4, SLC37A3,
SLC37A4, SLC38A1, SLC38A10, SLC38A12, SLC38A2, SLC38A2-AS1, SLC38A4-AS1, SLC38A6, SLC38A9, SLC39A1, SLC39A10, SLC39A11, SLC39A13, SLC39A14, SLC39A3, SLC39A4, SLC39A6, SLC39A7, SLC39A8, SLC39A9, SLC3A2, SLC40A1, SLC41A1, SLC41A3, SLC41A3-AS1,
SLC43A1, SLC43A2, SLC44A1, SLC44A4, SLC45A3, SLC45A4, SLC46A1, SLC46A3, SLC47A2, SLC48A1, SLC49A4, SLC4A10, SLC4A11, SLC4A1AP, SLC4A2, SLC4A3, SLC4A8, SLC4A8-AS1, SLC50A1, SLC51B, SLC52A2, SLC5A2, SLC5A3, SLC5A4-AS1, SLC5A6,
SLC60A1, SLC60A2, SLC60A2-DT, SLC61A1, SLC66A1, SLC66A3, SLC67A1, SLC67A2, SLC6A12, SLC6A14, SLC6A19, SLC6A4, SLC6A6, SLC6A8, SLC6A9, SLC75A1, SLC7A1, SLC7A11-AS1, SLC7A5, SLC7A5P1, SLC7A6, SLC7A6OS, SLC7A7, SLC8A2, SLC8B1,
SLC9A1, SLC9A2, SLC9A3-OT1, SLC9A5, SLC9A7P1, SLC9A8, SLC9B1, SLC9B2, SLC9D1, SLCO2B1, SLCO3A1, SLCO4A1, SLCO4A1-AS1, SLCO4C1, SLF2, SLIRP-OT1, SLIT1, SLK, SLMAP, SLTM, SLU7, SLX4, SLX4IP, SLX9, SMAD1,
SMAD2, SMAD3, SMAD4, SMAD5, SMAD6, SMAD7, SMAGP, SMAP1, SMAP2, SMARCA2, SMARCA4, SMARCAD1, SMARCAD1-DT, SMARCAL1, SMARCB1, SMARCC1, SMARCC2, SMARCD1, SMARCD2, SMARCD3, SMARCE1, SMC1A, SMC4, SMC5, SMC6,
SMCO4, SMCR8, SMDT1, SMG1P1, SMG1P3, SMG1P5, SMG5, SMG6, SMG7, SMG7-AS1, SMG8, SMG9, SMIM1, SMIM10, SMIM10L1, SMIM12, SMIM13, SMIM14, SMIM14-DT, SMIM15, SMIM19, SMIM2-AS1, SMIM20, SMIM29, SMIM29-AS1,
SMIM30, SMIM47, SMIM5, SMKR1, SMLR1, SMNDC1, SMO, SMOC1, SMOX, SMPD1, SMPD2, SMPD3, SMPD4, SMPD4BP, SMPD4P1, SMS, SMTN, SMTNL2, SMUG1, SMYD2, SMYD3, SMYD4, SMYD5, SNAI1, SNAI3,
SNAI3-AS1, SNAP23, SNAP25-AS1, SNAP29, SNAP47, SNAPC2, SNAPC3, SNAPC4, SNAPC5, SNAPIN, SND1, SNED1, SNF8, SNHG1, SNHG10, SNHG11, SNHG12, SNHG15, SNHG16, SNHG17, SNHG19, SNHG20, SNHG21, SNHG25, SNHG28,
SNHG29, SNHG3, SNHG31, SNHG32, SNHG33, SNHG4, SNHG5, SNHG7, SNHG8, SNN, SNORA13, SNORA14B, SNORA16A, SNORA21, SNORA24, SNORA24B, SNORA26, SNORA30, SNORA31B, SNORA48, SNORA50C, SNORA57, SNORA65, SNORA71D, SNORA73A,
SNORA78, SNORA7A, SNORA80B, SNORA80C, SNORC, SNORD101, SNORD104, SNORD12C, SNORD14C, SNORD14D, SNORD14E, SNORD15A, SNORD17, SNORD18A, SNORD2, SNORD22, SNORD23, SNORD24, SNORD25, SNORD26, SNORD27, SNORD28, SNORD30, SNORD32A, SNORD33,
SNORD34, SNORD3J, SNORD42A, SNORD42B, SNORD43, SNORD45C, SNORD46, SNORD48, SNORD49A, SNORD4A, SNORD54, SNORD55, SNORD56, SNORD57, SNORD58A, SNORD58B, SNORD59A, SNORD60, SNORD61, SNORD84, SNORD95, SNRK, SNRNP200, SNRNP25, SNRNP27,
SNRNP35, SNRNP40, SNRNP48, SNRNP70, SNRPA, SNRPA1, SNRPA1-DT, SNRPB, SNRPB2, SNRPC, SNRPD1, SNRPD2, SNRPD3, SNRPE, SNRPF, SNRPF-DT, SNRPG, SNRPN, SNTA1, SNTB1, SNTB1-AS2, SNTB2, SNTG1, SNU13, SNUPN,
SNURF, SNW1, SNX1, SNX10-AS1, SNX11, SNX12, SNX14, SNX15, SNX16, SNX17, SNX18, SNX19, SNX21, SNX22, SNX24, SNX25, SNX27, SNX29, SNX3, SNX30, SNX30-DT, SNX32, SNX33, SNX4, SNX5,
SNX6, SNX7, SNX8, SNX9, SOAT1, SOCS1, SOCS2, SOCS2-AS1, SOCS3, SOCS4, SOCS5, SOCS5P5, SOCS6, SOCS7, SOD1, SOD1P1, SOD2, SON, SORBS3, SORCS2, SORD, SORT1, SOS1, SOS2, SOWAHC,
SOX12, SOX13, SOX18, SOX2-OT, SOX6, SOX8, SP1, SP140L, SP2, SP3, SP4, SPACA5, SPACA6, SPACA9, SPAG1, SPAG16, SPAG4, SPAG5, SPAG6, SPAG7, SPAG8, SPART, SPART-AS1, SPAST, SPATA1,
SPATA2, SPATA20, SPATA21, SPATA24, SPATA2L, SPATA33, SPATA6L, SPATA7, SPATS2, SPATS2L, SPC24, SPCS1, SPCS2, SPCS3-AS1, SPDL1, SPDYC, SPECC1, SPECC1-DT, SPECC1L, SPECC1L-ADORA2A, SPEF1, SPEG, SPEN, SPEN-AS1, SPESP1,
SPG11, SPG21, SPHK1, SPHK2, SPI1, SPICE1, SPIDR, SPIN1, SPIN2B, SPIN3, SPINDOC, SPINT1, SPINT1-AS1, SPIRE1, SPIRE2, SPMAP1, SPMIP8, SPNS1, SPOCD1, SPON2, SPOP, SPOPL, SPOUT1, SPP1, SPPL2A,
SPPL2B, SPPL3, SPRED1, SPRED2, SPRED3, SPRING1, SPRTN, SPRY1, SPRY2, SPRY4, SPRYD3, SPRYD4, SPRYD7, SPSB1, SPSB3, SPTAN1, SPTB, SPTBN1, SPTBN4, SPTBN5, SPTLC1, SPTLC3, SPTY2D1, SPX, SQLE,
SQLE-DT, SQSTM1, SRA1, SRARP, SRBD1, SRC, SRCAP, SRCIN1, SRD5A1, SRD5A3, SRD5A3-AS1, SREBF1, SREBF2, SREK1, SREK1IP1, SRF, SRGAP1, SRGAP3, SRI, SRM, SRP14, SRP14-DT, SRP19, SRP54, SRP68,
SRP72, SRP9, SRPK1, SRPK2, SRPRA, SRPRB, SRR, SRRD, SRRM1, SRRM2, SRRM2-AS1, SRRM3, SRRM5, SRRT, SRSF1, SRSF10, SRSF11, SRSF2, SRSF3, SRSF4, SRSF5, SRSF6, SRSF7, SRSF8, SRSF9,
SRXN1, SS18, SS18L1, SS18L2, SSB, SSBP1, SSBP2, SSBP3, SSBP4, SSC4D, SSH1, SSH2, SSNA1, SSPOP, SSR1, SSR3, SSR4, SSR4P1, SSRP1, SSTR1, SSTR5-AS1, SSU72, SSU72-AS1, SSUH2, SSX2IP,
ST13, ST20, ST20-MTHFS, ST3GAL1, ST3GAL2, ST3GAL3, ST3GAL5, ST3GAL6, ST6GAL1, ST6GAL2, ST6GALNAC1, ST6GALNAC2, ST6GALNAC6, ST6GALNAC6-1, ST7-OT4, ST7L, ST8SIA6, STAB1, STAC2, STAG1, STAG1-DT, STAG2, STAG3, STAG3L3, STAG3L4,
STAG3L5P, STAM, STAM-DT, STAM2, STAMBP, STAP2, STAR, STARD10, STARD3, STARD3NL, STARD4, STARD5, STARD6, STARD7, STARD8, STARD9, STAT1, STAT3, STAT4-AS1, STAT5A, STAT6, STAU1, STAU2, STC2, STEAP1,
STEAP3, STIL, STIM1, STIM1-AS1, STIM2, STIM2-AS1, STIP1, STK10, STK11, STK11IP, STK16, STK17B, STK24, STK25, STK26, STK32A, STK32C, STK33, STK35, STK36, STK38, STK38L, STK4, STK4-DT, STK40,
STKLD1, STMN1, STMN3, STMP1, STOM, STOML1, STOML2, STON2, STOX1, STPG1, STPG2, STRADA, STRADB, STRBP, STRIP1, STRIP2, STRN, STRN3, STRN4, STT3A, STT3A-AS1, STT3B, STUB1, STUB1-DT, STUM,
STX10, STX11, STX12, STX16, STX16-NPEPL1, STX17, STX18, STX18-AS1, STX1A, STX1B, STX2, STX3, STX4, STX5-DT, STX6, STX7, STX8, STXBP1, STXBP2, STXBP3, STXBP4, STXBP5, STXBP5-AS1, STYX, STYXL1,
SUB1, SUCLA2, SUCLA2-AS1, SUCLG1, SUCLG2, SUCLG2-DT, SUCO, SUDS3, SUFU, SUGCT, SUGP1, SUGP2, SUGT1P1, SUGT1P3, SUGT1P4-STRA6LP, SUGT1P4-STRA6LP-CCDC180, SULF2, SULT1A1, SULT1A2, SULT6B1, SUMF2, SUMO1, SUMO2, SUMO3, SUN1,
SUN2, SUPT16H, SUPT20H, SUPT3H, SUPT4H1, SUPT5H, SUPV3L1, SURF1, SURF2, SUSD5, SUV39H1, SUV39H2, SUZ12, SV2A, SVBP, SVIL, SVIL-AS1, SVIP, SVOP, SVOPL, SWI5, SWSAP1, SWT1, SYAP1, SYBU,
SYCE1, SYCE2, SYCE3, SYCP2, SYCP2L, SYCP3, SYDE2, SYK, SYMPK, SYN1, SYN2, SYNC, SYNCRIP, SYNE1, SYNE3-AS1, SYNE4, SYNGAP1, SYNGR2, SYNGR3, SYNGR4, SYNJ1, SYNJ2, SYNJ2BP, SYNJ2BP-COX16, SYNM,
SYNPO, SYNRG, SYP, SYPL1, SYS1, SYS1-DBNDD2, SYT10, SYT17, SYT3, SYT5, SYT6, SYT7, SYT8, SYTL1, SYVN1, SZRD1, SZT2, TAB1, TAB2, TACC1, TACC2, TACC3, TACO1, TADA1, TADA2A,
TADA2B, TADA3, TAF10, TAF11, TAF12, TAF13, TAF15, TAF1A, TAF1A-AS1, TAF1B, TAF1C, TAF1D, TAF2, TAF3, TAF4, TAF4B, TAF5L, TAF6, TAF6L, TAF7, TAF8, TAF9, TAF9B, TAFA2, TAFA5,
TAFAZZIN, TAGLN2, TAL1, TALDO1, TAMALIN, TAMM41, TANC1, TANGO2, TANGO6, TANK, TAOK1, TAOK2, TAOK3, TAP1, TAP2, TAPBP, TAPT1, TAPT1-AS1, TARBP1, TARBP2, TARDBP, TARS1, TARS2, TAS1R1, TASOR,
TASOR2, TASP1, TAT-AS1, TATDN1, TATDN2, TATDN3, TAX1BP1, TAX1BP3, TBC1D1, TBC1D10B, TBC1D12, TBC1D13, TBC1D14, TBC1D15, TBC1D17, TBC1D19, TBC1D2, TBC1D22A, TBC1D22B, TBC1D24, TBC1D25, TBC1D29P, TBC1D30, TBC1D31, TBC1D32,
TBC1D4, TBC1D5, TBC1D8, TBC1D8-AS1, TBC1D9, TBC1D9B, TBCB, TBCC, TBCCD1, TBCD, TBCEL, TBCK, TBK1, TBKBP1, TBL1X, TBL1XR1, TBL2, TBL3, TBPL1, TBR1, TBX1, TBX18, TBX2, TBX6, TBXA2R,
TBXAS1, TC2N, TCAF1, TCAIM, TCAM1P, TCAP, TCEA1, TCEA2, TCEANC, TCEANC2, TCF12, TCF19, TCF25, TCF3, TCF4, TCF7, TCF7L1, TCFL5, TCHP, TCIRG1, TCOF1, TCP1, TCP11L1, TCP11L2, TCTA,
TCTN1, TCTN3, TDG, TDH, TDH-AS1, TDP1, TDP2, TDRD10, TDRD3, TDRD5, TDRD7, TDRKH, TDRKH-AS1, TEAD1, TEAD2, TEAD3, TEAD4, TEC, TECPR1, TECPR2, TECR, TEDC1, TEDC2, TEF, TEFM,
TEKTIP1, TELO2, TEN1-CDK3, TENT2, TENT4A, TENT4B, TENT5A, TENT5C, TENT5C-DT, TEP1, TEPSIN, TERB1, TERF2, TERLR1, TERT, TESC, TESK2, TESMIN, TESPA1, TET1, TET2, TET3, TEX10, TEX14, TEX14BP,
TEX19, TEX2, TEX22, TEX261, TEX264, TEX28, TEX38, TF, TFAM, TFAP2A, TFAP2C, TFAP4, TFB2M, TFCP2, TFDP1, TFDP2, TFEB, TFG, TFIP11, TFIP11-DT, TFPT, TFR2, TGDS, TGFB1, TGFB2,
TGFBI, TGFBR1, TGFBR3, TGFBR3L, TGFBRAP1, TGIF1, TGIF2, TGIF2-RAB5IF, TGM2, TGOLN2, TGS1, TH2LCRR, THADA, THAP1, THAP10, THAP11, THAP12, THAP2, THAP3, THAP4, THAP6, THAP7, THAP7-AS1, THAP8, THAP9,
THAP9-AS1, THBS3, THBS3-AS1, THBS4, THEM4, THEM6, THNSL1, THOC1, THOC2, THOC3, THOC5, THOC6, THOC7, THOP1, THRAP3, THRB, THSD4, THTPA, THUMPD1, THUMPD2, THUMPD3, THUMPD3-AS1, THYN1, TIAL1, TICAM1,
TIFA, TIGD1, TIGD2, TIGD3, TIGD4, TIGD5, TIGD6, TIGD7, TIMCC, TIMELESS, TIMM10B, TIMM13, TIMM21, TIMM22, TIMM23, TIMM23B, TIMM29, TIMM44, TIMM50, TIMM8A, TIMM8B, TIMM9, TIMMDC1, TIMP2, TINAGL1,
TINF2, TIPARP, TIPE1, TIPIN, TIPRL, TJAP1, TJP1, TJP2, TJP3, TK1, TK2, TKT, TKTL1, TLCD1, TLCD3A, TLCD3B, TLCD4, TLCD4-RWDD3, TLCD5, TLDC2, TLE1, TLE2, TLE3, TLE4, TLE5,
TLE6, TLK1, TLK2, TLL2, TLN1, TLN2, TLNRD1, TLR5, TM2D1, TM2D2, TM2D3, TM4SF1, TM4SF1-AS1, TM4SF19-AS1, TM4SF5, TM6SF1, TM6SF2, TM7SF2, TM7SF3, TM9SF1, TM9SF2, TM9SF4, TMA16, TMA7, TMBIM1,
TMBIM4, TMBIM6, TMC4, TMC6, TMC7, TMC8, TMCC1, TMCC1-DT, TMCC2, TMCO1, TMCO4, TMCO6, TMED1, TMED2, TMED3, TMED4, TMED5, TMED7, TMED7-TICAM2, TMED8, TMED9, TMEM101, TMEM105, TMEM106A, TMEM106B,
TMEM106C, TMEM107, TMEM109-DT, TMEM11, TMEM116, TMEM117, TMEM121, TMEM123, TMEM123-DT, TMEM126A, TMEM126B, TMEM127, TMEM128, TMEM129, TMEM130, TMEM131, TMEM131L, TMEM132A, TMEM132B, TMEM134, TMEM135, TMEM138, TMEM141, TMEM143, TMEM144,
TMEM145, TMEM147, TMEM147-AS1, TMEM14A, TMEM14B, TMEM14B-DT, TMEM14C, TMEM150A, TMEM150B, TMEM161A, TMEM161B, TMEM161B-DT, TMEM167B, TMEM167B-DT, TMEM168, TMEM17, TMEM170A, TMEM170B, TMEM175, TMEM177, TMEM179, TMEM179B, TMEM18, TMEM18-DT, TMEM181,
TMEM182, TMEM183A, TMEM184A, TMEM184C, TMEM185B, TMEM186, TMEM187, TMEM191A, TMEM198, TMEM198B, TMEM200A, TMEM200B, TMEM201, TMEM203, TMEM208, TMEM209, TMEM210, TMEM214, TMEM216, TMEM217, TMEM219, TMEM221, TMEM222, TMEM223, TMEM225B,
TMEM230, TMEM231, TMEM232, TMEM234, TMEM237, TMEM240, TMEM242, TMEM243, TMEM248, TMEM25, TMEM250, TMEM256, TMEM258, TMEM259, TMEM260, TMEM263, TMEM263-DT, TMEM267, TMEM268, TMEM272, TMEM33, TMEM35B, TMEM37, TMEM39A, TMEM39B,
TMEM41A, TMEM41B, TMEM43, TMEM44, TMEM45A, TMEM50A, TMEM50B, TMEM51, TMEM51-AS1, TMEM52, TMEM53, TMEM59, TMEM59L, TMEM60, TMEM62, TMEM63A, TMEM63B, TMEM64, TMEM65, TMEM68, TMEM69, TMEM70, TMEM72-AS1, TMEM74B, TMEM79,
TMEM80, TMEM86A, TMEM86B, TMEM87A, TMEM87B, TMEM91, TMEM94, TMEM9B, TMF1, TMIGD3, TMPO, TMPOP2, TMPPE, TMPRSS3, TMPRSS9, TMSB4X, TMT1B, TMTC1, TMTC2, TMTC3, TMUB1, TMUB2, TMX1, TMX3, TNFAIP1,
TNFAIP3, TNFAIP8, TNFRSF10A, TNFRSF10A-DT, TNFRSF10B, TNFRSF10C, TNFRSF14, TNFRSF19, TNFRSF1A, TNFRSF1B, TNFRSF21, TNFRSF6B, TNFRSF8, TNFSF13B, TNFSF14, TNIK, TNIP1, TNIP2, TNK1, TNK2, TNKS2, TNKS2-DT, TNNC2, TNNI3, TNNT3,
TNPO1, TNPO2, TNRC18, TNRC6A, TNRC6B, TNRC6C, TNRC6C-AS1, TNS1, TNS2, TNS2-AS1, TNS3, TNXB, TOB1, TOB1-AS1, TOB2, TOE1, TOLLIP, TOLLIP-DT, TOM1, TOM1L1, TOM1L2, TOMM20, TOMM20L, TOMM22, TOMM40,
TOMM5, TOMM6, TOMM7, TONSL, TOP1, TOP1MT, TOP2A, TOP2B, TOP3A, TOP3B, TOP6BL, TOPBP1, TOR1A, TOR1AIP1, TOR1AIP2, TOR1B, TOR2A, TOR3A, TOR4A, TOX4, TP53, TP53BP1, TP53BP2, TP53I13, TP53I3,
TP53INP1, TP53INP2, TP53RK, TP53TG1, TP53TG5, TP73, TPCN1, TPD52, TPD52L1, TPD52L2, TPGS1, TPGS2, TPI1, TPI1P2, TPK1, TPM1, TPM3, TPM4, TPMT, TPO, TPP2, TPPP3, TPR, TPRA1, TPRG1L,
TPRKB, TPRN, TPSG1, TPST1, TPST2, TPT1, TPTEP1, TRA2A, TRA2B, TRABD, TRABD2B, TRADD, TRAF2, TRAF3, TRAF3IP2, TRAF3IP2-AS1, TRAF4, TRAF5, TRAF6, TRAF7, TRAFD1, TRAIP, TRAK1, TRAK2, TRAM1,
TRAM1L1, TRAM2, TRAM2-AS1, TRANK1, TRAP1, TRAPPC11, TRAPPC12, TRAPPC13, TRAPPC14, TRAPPC2, TRAPPC2B, TRAPPC2L, TRAPPC3, TRAPPC4, TRAPPC5, TRAPPC6A, TRAPPC6B, TRAPPC8, TRAPPC9, TRBJ2-3, TRBJ2-4, TRBJ2-5, TRBJ2-6, TRBJ2-7, TRCR1,
TRDMT1, TREML2, TREX1, TRGV7, TRIAP1, TRIB1, TRIB2, TRIB3, TRIM11, TRIM11-AS1, TRIM13, TRIM14, TRIM15, TRIM17, TRIM2, TRIM23, TRIM24, TRIM25, TRIM26, TRIM27, TRIM28, TRIM3, TRIM32, TRIM33, TRIM35,
TRIM37, TRIM39, TRIM4, TRIM41, TRIM44, TRIM45, TRIM46, TRIM47, TRIM52, TRIM54, TRIM56, TRIM58, TRIM59, TRIM62, TRIM65, TRIM67, TRIM69, TRIM71, TRIM8, TRIO, TRIP10, TRIP11, TRIP12, TRIP13, TRIP4,
TRIP6, TRIR, TRIT1, TRMT1, TRMT10A, TRMT10B, TRMT11, TRMT112, TRMT1L, TRMT2A, TRMT44, TRMT5, TRMT6, TRMT61A, TRMT61B, TRMU, TRNAU1AP, TRNP1, TRNT1, TROAP, TRPC1, TRPC3, TRPC4AP, TRPM4, TRPM7,
TRPM8, TRPT1, TRPV2, TRUB1, TRUB2, TSACC, TSC1, TSC22D1, TSC22D2, TSC22D4, TSEN15, TSEN2, TSEN34, TSEN54, TSFM, TSG101, TSGA10, TSHR, TSKU, TSKU-AS1, TSLIG1, TSLIG2, TSLIG3B, TSLIG3C, TSN,
TSNARE1, TSNAX, TSNAX-DISC1, TSNAX-DT, TSNAXIP1, TSPAN10, TSPAN12, TSPAN13, TSPAN14, TSPAN17, TSPAN19, TSPAN3, TSPAN31, TSPAN32, TSPAN4, TSPEAR-AS1, TSPO, TSPOAP1, TSPOAP1-AS1, TSPYL1, TSR1, TSR3, TSSC4, TSSK3, TSSK4,
TSSK6, TSTD1, TSTD2, TSTD3, TTBK2, TTC12, TTC12-DT, TTC13, TTC14, TTC14-DT, TTC16, TTC17, TTC19, TTC21A, TTC21B, TTC23, TTC23L, TTC23L-AS1, TTC28, TTC28-AS1, TTC29, TTC3, TTC31, TTC32, TTC33,
TTC36-AS1, TTC38, TTC39B, TTC39C, TTC4, TTC41P, TTC6, TTC7A, TTC8, TTC9B, TTC9C, TTF1, TTF2, TTI1, TTI2, TTL, TTLL1, TTLL11, TTLL12, TTLL4, TTLL5, TTLL6, TTLL7, TTLL9, TTPAL,
TTYH1, TTYH2, TTYH3, TUBA1B, TUBA1C, TUBA3FP, TUBA4A, TUBB, TUBB1, TUBB2A, TUBB2B, TUBB3, TUBB4A, TUBB4B, TUBB8, TUBD1, TUBG1, TUBG2, TUBGCP2, TUBGCP3, TUBGCP4, TUBGCP5, TUBGCP6, TUFM, TULP3,
TULP4, TUSC2, TUT4, TUT7, TVP23B, TWF2, TWF2-DT, TWIST1, TWNK, TWSG1-DT, TXLNA, TXLNG, TXN, TXN2, TXNDC11, TXNDC12, TXNDC15, TXNDC17, TXNDC5, TXNDC9, TXNL1, TXNL4A, TXNL4B, TXNRD1, TXNRD2,
TYK2, TYMP, TYMS, TYSND1, TYW1, TYW3, TYW5, TZMP1, U2AF1L4, U2AF2, U2SURP, U2SURP-AS1, U7, U91324.1, UBA1, UBA2, UBA5, UBA52, UBA6-DT, UBA7, UBAC2, UBAC2-AS1, UBALD1, UBALD2, UBAP1,
UBAP1L, UBAP2, UBAP2L, UBASH3B, UBB, UBC, UBE2A, UBE2B, UBE2C, UBE2D2, UBE2D3, UBE2D4, UBE2E1, UBE2E3, UBE2F, UBE2F-SCLY, UBE2G1, UBE2G2, UBE2H, UBE2I, UBE2J1, UBE2J2, UBE2K, UBE2L3, UBE2M,
UBE2N, UBE2O, UBE2Q1, UBE2Q2, UBE2Q2P1, UBE2R2, UBE2S, UBE2V1, UBE2V1P4, UBE2V2, UBE2W, UBE2Z, UBE3A, UBE3B, UBE3C, UBE3D, UBE4A, UBE4B, UBFD1, UBIAD1, UBL4A, UBL7, UBL7-DT, UBN1, UBN2,
UBOX5, UBOX5-AS1, UBQLN1, UBQLN1-AS1, UBQLN2, UBQLN4, UBR1, UBR2, UBR3, UBR4, UBR5, UBR7, UBTD1, UBTF, UBXN1, UBXN10, UBXN11, UBXN2A, UBXN2B, UBXN4, UBXN6, UCHL5, UCK1, UCKL1, UCP2,
UEVLD, UFC1, UFD1, UFD1-AS1, UFL1, UFSP1, UFSP2, UGCG, UGDH, UGDH-AS1, UGGT1, UGGT2, UGP2, UGT2B4, UHMK1, UHRF1, UHRF2, UICLM, UIMC1, ULK1, ULK3, UMAD1, UMOD, UMODL1-AS1, UMPS,
UNC119, UNC119B, UNC13A, UNC13B, UNC13D, UNC45A, UNC50, UNC5A, UNC93B1, UNG, UNK, UNKL, UNKL-AS1, UPF1, UPF3A, UPF3B, UPP1, UPP2, UQCC1, UQCC2, UQCC3, UQCC5, UQCC6, UQCR10, UQCR11,
UQCRB, UQCRC1, UQCRC2, UQCRFS1-DT, UQCRH, UQCRQ, URAHP, URB1, URB2, URGCP, URGCP-MRPS24, URI1, UROD, UROS, USB1, USE1, USF1, USF2, USH1G, USHBP1, USP1, USP10, USP11, USP13, USP14,
USP15, USP16, USP18, USP19, USP2, USP2-AS1, USP20, USP21, USP22, USP25, USP27X, USP27X-DT, USP3, USP30, USP31, USP32, USP33, USP34, USP34-DT, USP35, USP36, USP37, USP38, USP38-DT, USP39,
USP4, USP40, USP42, USP45, USP46, USP46-DT, USP47, USP48, USP49, USP5, USP53, USP6, USP6NL, USP7, USP7-AS1, USP8, USP9X, USPL1, UTP11, UTP18, UTP23, UTP25, UTP3, UTP4, UTP6,
UTRN, UTS2B, UVSSA, UXS1, UXT, VAC14, VAMP1, VAMP4, VAMP7, VAMP8, VANGL1, VANGL2, VAPA, VAPB, VARS1, VARS2, VASN, VASP, VAT1, VAV2, VAV3, VAV3-AS1, VAX2, VCF1, VCF2,
VCL, VCP, VCPKMT, VDAC1, VDAC2, VDAC3, VEGFA, VEGFB, VEZF1, VEZT, VGF, VGLL4, VHL, VILL, VIM, VIM-AS1, VIPR1, VIRMA, VIRMA-DT, VKORC1, VKORC1L1, VLDLR, VLDLR-AS1, VMA12, VMA21,
VMA22, VMAC, VMP1, VOPP1, VPS11, VPS13A, VPS13A-AS1, VPS13B, VPS13B-DT, VPS13C, VPS13D, VPS16, VPS18, VPS26A, VPS26B, VPS26C, VPS28, VPS29, VPS33A, VPS35, VPS35L, VPS36, VPS37A, VPS37B, VPS37C,
VPS37D, VPS39, VPS45, VPS4A, VPS4B, VPS50, VPS51, VPS52, VPS54, VPS72, VPS8, VPS9D1, VRK1, VRK2, VRK3, VRTN, VSIG10, VSIG10L, VSIR, VSNL1, VSX1, VTA1, VTI1A, VTI1B, VTN,
VTRNA1-3, VWA1, VWA3B, VWA7, VWA8, VWA8-AS1, VWCE, VWDE, WAC, WAPL, WAPL-DT, WARS1, WARS2, WARS2-AS1, WAS, WASF1, WASF2, WASH2P, WASH3P, WASHC2C, WASHC2FP, WASHC3, WASHC4, WASHC5, WASL,
WASL-DT, WBP1, WBP11, WBP2, WBP4, WDCP, WDFY1, WDFY2, WDFY3, WDFY3-AS2, WDHD1, WDR1, WDR11, WDR11-DT, WDR12, WDR13, WDR18, WDR24, WDR25, WDR26, WDR27, WDR3, WDR31, WDR33, WDR35,
WDR35-DT, WDR36, WDR37, WDR38, WDR4, WDR41, WDR43, WDR44, WDR45, WDR45B, WDR46, WDR47, WDR48, WDR5, WDR53, WDR54, WDR55, WDR59, WDR5B, WDR5B-DT, WDR6, WDR62, WDR7, WDR70, WDR73,
WDR74, WDR75, WDR77, WDR81, WDR82, WDR83, WDR83OS, WDR86, WDR87, WDR89, WDR90, WDR91, WDR97, WDSUB1, WDTC1, WEE1, WEE2-AS1, WFDC3, WFIKKN1, WHR1, WHRN, WHSC1L2P, WIPF2, WIPI1, WIPI2,
WIZ, WNK2, WNK4, WNT1, WNT11, WNT2B, WNT3, WNT5B, WNT7A, WNT9A, WNT9B, WRAP53, WRAP73, WRN, WRNIP1, WSB1, WSB2, WSCD2, WT1, WT1-AS, WTAP, WTIP, WWC2, WWC2-AS2, WWOX,
WWP2, XAB2, XBP1, XIAP, XIST, XKR4-AS1, XKR9, XPA, XPC, XPNPEP1, XPNPEP3, XPO1, XPO5, XPO6, XPO7, XPOT, XPOTP1, XRCC1, XRCC2, XRCC3, XRCC5, XRCC6, XRN1, XRN2, XRRA1,
XTBD1, XXYLT1, XYLB, XYLT1, XYLT2, YAE1, YAE1-DT, YAF2, YAP1, YAP1-DT, YARS1, YARS2, YBEY, YBX1, YBX3, YDJC, YEATS4, YES1, YIF1A, YIF1B, YIPF1, YIPF2, YIPF3, YIPF4, YIPF5,
YIPF6, YIPF7, YJEFN3, YJU2, YJU2B, YKT6, YLPM1, YME1L1, YOD1, YPEL1, YPEL2, YPEL3, YPEL3-DT, YPEL5, YRDC, YTHDC1, YTHDC2, YTHDF1, YTHDF2, YTHDF3, YWHAB, YWHAE, YWHAG, YWHAH, YWHAQ,
YWHAZ, YY1, YY1AP1, Y_RNA, Z82214.1, Z82244.2, Z85994.1, Z92544.2, Z93241.1, Z93930.2, Z93930.3, Z94721.1, Z95114.4, Z97205.2, Z97653.1, Z98752.4, Z98884.1, Z99572.1, Z99943.1, ZAR1L, ZBED11, ZBED3-AS1, ZBED4, ZBED5, ZBED5-AS1,
ZBED6, ZBED8, ZBED8L, ZBTB1, ZBTB10, ZBTB11, ZBTB12, ZBTB14, ZBTB17, ZBTB18, ZBTB20, ZBTB22, ZBTB24, ZBTB25, ZBTB26, ZBTB33, ZBTB34, ZBTB35, ZBTB37, ZBTB38, ZBTB4, ZBTB40, ZBTB41, ZBTB44, ZBTB44-DT,
ZBTB45, ZBTB46, ZBTB48, ZBTB49, ZBTB6, ZBTB7A, ZBTB7B, ZBTB7C, ZBTB9, ZC2HC1C, ZC3H10, ZC3H11A, ZC3H12A, ZC3H12C, ZC3H13, ZC3H14, ZC3H15, ZC3H18, ZC3H3, ZC3H4, ZC3H6, ZC3H7A, ZC3H7B, ZC3H8, ZC3HAV1,
ZC3HC1, ZC4H2, ZCCHC17, ZCCHC2, ZCCHC24, ZCCHC3, ZCCHC4, ZCCHC7, ZCCHC8, ZCCHC9, ZCRB1, ZCWPW1, ZCWPW2, ZDHHC11, ZDHHC12, ZDHHC13, ZDHHC14, ZDHHC16, ZDHHC18, ZDHHC2, ZDHHC20, ZDHHC24, ZDHHC3, ZDHHC4, ZDHHC5,
ZDHHC6, ZDHHC7, ZDHHC8, ZDHHC8BP, ZDHHC9, ZEB1, ZEB1-AS1, ZEB2, ZEB2-AS1, ZER1, ZFAND1, ZFAND2A, ZFAND2A-DT, ZFAND2B, ZFAND3, ZFAND3-DT, ZFAND4, ZFAND5, ZFAND6, ZFAS1, ZFAT, ZFC3H1, ZFHX2, ZFHX3-AS1, ZFHX4,
ZFP1, ZFP14, ZFP2, ZFP30, ZFP36, ZFP36L1, ZFP37, ZFP41, ZFP62, ZFP64, ZFP69, ZFP69B, ZFP90, ZFP91, ZFPL1, ZFPM1, ZFPM2, ZFR, ZFTA, ZFTRAF1, ZFX, ZFX-AS1, ZFY, ZFYVE16, ZFYVE19,
ZFYVE21, ZFYVE26, ZFYVE27, ZFYVE28, ZFYVE9, ZGPAT, ZGRF1, ZHX1, ZHX1-C8orf76, ZHX3, ZIC2, ZIM2, ZKSCAN1, ZKSCAN2, ZKSCAN2-DT, ZKSCAN5, ZKSCAN8, ZMAT3, ZMAT5, ZMIZ1, ZMIZ1-AS1, ZMIZ2, ZMPSTE24, ZMYM1, ZMYM2,
ZMYM3, ZMYM4, ZMYM5, ZMYM6, ZMYND11, ZMYND12, ZMYND19, ZMYND8, ZNF10, ZNF100, ZNF101, ZNF106, ZNF107, ZNF112, ZNF114, ZNF12, ZNF121, ZNF133, ZNF14, ZNF140, ZNF142, ZNF143, ZNF143-AS1, ZNF146, ZNF148,
ZNF155, ZNF16, ZNF160, ZNF174, ZNF18, ZNF180, ZNF181, ZNF182, ZNF184, ZNF185, ZNF189, ZNF19, ZNF195, ZNF20, ZNF200, ZNF202, ZNF205, ZNF211, ZNF212, ZNF213-AS1, ZNF214, ZNF217, ZNF219, ZNF22-AS1, ZNF221,
ZNF223, ZNF23, ZNF232, ZNF232-AS1, ZNF233, ZNF235, ZNF236, ZNF236-DT, ZNF239, ZNF24, ZNF248, ZNF25, ZNF25-DT, ZNF250, ZNF251, ZNF252P, ZNF252P-AS1, ZNF254, ZNF256, ZNF260, ZNF263, ZNF264, ZNF266, ZNF267, ZNF271P,
ZNF274, ZNF276, ZNF277, ZNF28, ZNF280B, ZNF280C, ZNF280D, ZNF281, ZNF282, ZNF286A, ZNF292, ZNF296, ZNF3, ZNF30, ZNF300, ZNF317, ZNF318, ZNF319, ZNF32, ZNF321P, ZNF322, ZNF324, ZNF324B, ZNF326, ZNF329,
ZNF331, ZNF333, ZNF335, ZNF337, ZNF337-AS1, ZNF33A, ZNF33B, ZNF34, ZNF341-AS1, ZNF343, ZNF346, ZNF354A, ZNF354B, ZNF362, ZNF367, ZNF37A, ZNF37BP, ZNF382, ZNF383, ZNF384, ZNF385A, ZNF385C, ZNF391, ZNF394, ZNF395,
ZNF397, ZNF398, ZNF407-AS1, ZNF408, ZNF41, ZNF410, ZNF414, ZNF416, ZNF417, ZNF419, ZNF420, ZNF425, ZNF426, ZNF426-DT, ZNF428, ZNF431, ZNF432, ZNF433-AS1, ZNF436, ZNF436-AS1, ZNF438, ZNF44, ZNF440, ZNF443, ZNF444,
ZNF445, ZNF446, ZNF449, ZNF45, ZNF451, ZNF460, ZNF460-AS1, ZNF461, ZNF467, ZNF468, ZNF473, ZNF48, ZNF483, ZNF484, ZNF485, ZNF487, ZNF488, ZNF490, ZNF496, ZNF497, ZNF500, ZNF501, ZNF503-AS2, ZNF507, ZNF510,
ZNF511, ZNF511-PRAP1, ZNF512, ZNF513, ZNF514, ZNF516, ZNF516-AS1, ZNF517, ZNF518A, ZNF519, ZNF521, ZNF524, ZNF526, ZNF529, ZNF542P, ZNF544, ZNF546, ZNF547, ZNF548, ZNF549, ZNF550, ZNF551, ZNF552, ZNF554, ZNF555,
ZNF557, ZNF558, ZNF559, ZNF559-ZNF177, ZNF561, ZNF561-AS1, ZNF562, ZNF563, ZNF564, ZNF565, ZNF566, ZNF566-AS1, ZNF569, ZNF56P, ZNF57, ZNF570, ZNF572, ZNF574, ZNF575, ZNF576, ZNF579, ZNF580, ZNF581, ZNF582, ZNF582-DT,
ZNF583, ZNF584, ZNF585B, ZNF587B, ZNF589, ZNF592, ZNF593, ZNF594, ZNF594-DT, ZNF596, ZNF598, ZNF600, ZNF605, ZNF606, ZNF606-AS1, ZNF607, ZNF609, ZNF611, ZNF614, ZNF615, ZNF616, ZNF620, ZNF621, ZNF622, ZNF623,
ZNF624, ZNF626, ZNF627, ZNF628, ZNF629, ZNF638, ZNF639, ZNF641, ZNF644, ZNF646, ZNF652, ZNF652-AS1, ZNF653, ZNF654, ZNF655, ZNF660, ZNF664, ZNF668, ZNF669, ZNF671, ZNF672, ZNF674, ZNF674-AS1, ZNF675, ZNF677,
ZNF680, ZNF687, ZNF687-AS1, ZNF688, ZNF689, ZNF692, ZNF692-DT, ZNF695, ZNF696, ZNF697, ZNF699, ZNF7, ZNF70, ZNF700, ZNF701, ZNF704, ZNF706, ZNF708, ZNF710, ZNF713, ZNF721, ZNF736, ZNF74, ZNF740, ZNF746,
ZNF747, ZNF747-DT, ZNF75A, ZNF75D, ZNF76, ZNF763, ZNF764, ZNF765, ZNF766, ZNF767P, ZNF768, ZNF77, ZNF770, ZNF771, ZNF773, ZNF775, ZNF775-AS1, ZNF778, ZNF778-DT, ZNF780A, ZNF780B, ZNF781, ZNF782, ZNF783, ZNF784,
ZNF785, ZNF786, ZNF787, ZNF789, ZNF790, ZNF791, ZNF792, ZNF799, ZNF8, ZNF8-DT, ZNF8-ERVK3-1, ZNF800, ZNF805, ZNF813, ZNF821, ZNF827, ZNF836, ZNF839, ZNF84, ZNF84-DT, ZNF843, ZNF844, ZNF850, ZNF850-DT, ZNF852,
ZNF860, ZNF862, ZNF865, ZNF875, ZNF878, ZNF879, ZNF888, ZNF892, ZNF91, ZNF92, ZNFX1, ZNHIT1, ZNHIT2, ZNHIT3, ZNRD2, ZNRF1, ZNRF2, ZNRF3, ZPLD2P, ZPR1, ZRANB2, ZRANB2-DT, ZRANB3, ZSCAN12, ZSCAN16,
ZSCAN16-AS1, ZSCAN2, ZSCAN20, ZSCAN22, ZSCAN25, ZSCAN26, ZSCAN29, ZSCAN30, ZSCAN31, ZSCAN32, ZSCAN5A, ZSCAN5A-AS1, ZSCAN9, ZSWIM3, ZSWIM4, ZSWIM7, ZSWIM8, ZSWIM9, ZWILCH, ZXDC, ZYG11B, ZYX, ZZEF1, ZZZ3
